Disease: Brain-Lung-Thyroid Syndrome
Species: Homo sapiens
Database: Rat Genome Database disease ontology annotations
Identifier: DOID:9004758
Synonyms: CAHTP; choreoathetosis and congenital hypothyroidism; choreoathetosis and congenital hypothyroidism with or without pulmonary dysfunction; choreoathetosis, hypothyroidism, and neonatal respiratory distress; NKX2-1 related choreoathetosis and congenital hypothyroidism with or without pulmonary dysfunction
Parent terms: is a congenital hypothyroidism; is a newborn respiratory distress syndrome; is a choreatic disease; is a syndrome; is a Athetosis
Evidence codes: EXP inferred from experiment; IAGP association of genotype and phenotype

Genes annotated directly (1):
- NKX2-1 (NK2 homeobox 1): EXP from CTD; IAGP from OMIM; IAGP PMID:18788921; 3 more
